Cell type: Ipcs, Vascularized and functional brain organoid
Species: Homo sapiens
Database: singleCellBase
Papers: Vascularized Human cortical organoids (vOrganoids) model cortical development in vivo
Tissue: Vascularized and functional brain organoid

Markers, PMID 32401820 (3):
EOMES, NEUROG1, PPP1R17
